SCYL2 (SCY1 like pseudokinase 2)
Homo sapiens, KEA3, BioGRID 2021 library

Content: binding partners from BioGRID

Interacting proteins (81):
- ACTC1 (actin alpha cardiac muscle 1)
- ALYREF (Aly/REF export factor)
- ARRB1 (arrestin beta 1)
- ARRB2 (arrestin beta 2)
- BET1 (Bet1 golgi vesicular membrane trafficking protein)
- BRD4 (bromodomain containing 4)
- CDC5L (cell division cycle 5 like)
- CDH1 (cadherin 1)
- CDK1 (cyclin dependent kinase 1)
- CDK5 (cyclin dependent kinase 5)
- CHMP4C (charged multivesicular body protein 4C)
- CHORDC1 (cysteine and histidine rich domain containing 1)
- CLTC (clathrin heavy chain)
- CNTROB (centrobin, centriole duplication and spindle assembly protein)
- COPZ1 (coat protein complex I subunit zeta 1)
- COQ2 (coenzyme Q2, polyprenyltransferase)
- COX15 (cytochrome c oxidase assembly factor COX15)
- COX17 (cytochrome c oxidase copper chaperone COX17)
- CRK (CRK proto-oncogene, adaptor protein)
- CRY1 (cryptochrome circadian regulator 1)
- CTSD (cathepsin D)
- CUL9 (cullin 9)
- DCAF15 (DDB1 and CUL4 associated factor 15)
- DIS3 (DIS3 exosome endoribonuclease and 3'-5' exoribonuclease)
- DPF2 (double PHD fingers 2)
- EGFR (epidermal growth factor receptor)
- EIF4A3 (eukaryotic translation initiation factor 4A3)
- EMC4 (ER membrane protein complex subunit 4)
- ESR1 (estrogen receptor 1)
- ESR2 (estrogen receptor 2)
- FBXO6 (F-box protein 6)
- GARRE1 (granule associated Rac and RHOG effector 1)
- GBF1 (golgi brefeldin A resistant guanine nucleotide exchange factor 1)
- GORASP2 (golgi reassembly stacking protein 2)
- GTSE1 (G2 and S-phase expressed 1)
- LZTR1 (leucine zipper like post translational regulator 1)
- MAGOH (mago homolog, exon junction complex subunit)
- MAP1LC3B (microtubule associated protein 1 light chain 3 beta)
- MIB1 (MIB E3 ubiquitin protein ligase 1)
- NINL (ninein like)
- NOP56 (NOP56 ribonucleoprotein)
- NTRK1 (neurotrophic receptor tyrosine kinase 1)
- OBSL1 (obscurin like cytoskeletal adaptor 1)
- OCIAD1 (OCIA domain containing 1)
- PCBP2 (poly(rC) binding protein 2)
- PCMT1 (protein-L-isoaspartate (D-aspartate) O-methyltransferase)
- PDLIM1 (PDZ and LIM domain 1)
- PLEKHA4 (pleckstrin homology domain containing A4)
- PRCC (proline rich mitotic checkpoint control factor)
- PSMD14 (proteasome 26S subunit, non-ATPase 14)
- PTEN (phosphatase and tensin homolog)
- RAPGEF2 (Rap guanine nucleotide exchange factor 2)
- RHOT2 (ras homolog family member T2)
- RMDN3 (regulator of microtubule dynamics 3)
- SARNP (SAP domain containing ribonucleoprotein)
- SEPTIN11 (septin 11)
- SEPTIN7 (septin 7)
- SH3GL3 (SH3 domain containing GRB2 like 3, endophilin A3)
- SH3GLB1 (SH3 domain containing GRB2 like, endophilin B1)
- SMAP2 (small ArfGAP2)
- SNAI1 (snail family transcriptional repressor 1)
- SNW1 (SNW domain containing 1)
- SOAT1 (sterol O-acyltransferase 1)
- SOD1 (superoxide dismutase 1)
- SOX2 (SRY-box transcription factor 2)
- SPATA1 (spermatogenesis associated 1)
- SPEN (spen family transcriptional repressor)
- SUB1 (SUB1 regulator of transcription)
- TALDO1 (transaldolase 1)
- TGOLN2 (trans-golgi network protein 2)
- TKT (transketolase)
- TMEM17 (transmembrane protein 17)
- TNF (tumor necrosis factor)
- TOMM20 (translocase of outer mitochondrial membrane 20)
- TOMM22 (translocase of outer mitochondrial membrane 22)
- TP53 (tumor protein p53)
- UBAP2 (ubiquitin associated protein 2)
- VDAC1 (voltage dependent anion channel 1)
- VIRMA (vir like m6A methyltransferase associated)
- XPO1 (exportin 1)
- ZFYVE9 (zinc finger FYVE-type containing 9)
